Organism: Mus musculus
Source: miEAA, GO Annotations indirect mature

microRNAs (1):
- mmu-miR-30a-5p

microRNA set: Sertoli cell barrier remodeling (GO:0061843)
